# HADHB

Organism: Homo sapiens
Source: Enrichr library BioPlex 2017
Set type: proteins that physically interact with the named protein or belong to its complex
Resource: http://bioplex.hms.harvard.edu/

Genes (11):
CD44 CDH5 CDH8 GPC1 HADHA LRRC46 MTNAP1 POTEI RELL2 SDC2 YBEY
